GO term: negative regulation of antifungal innate immune response
Species: Canis lupus familiaris
Database: Gene Ontology annotations
Description: Any process that stops, prevents or reduces the frequency, rate or extent of an antifungal innate immune response.
Identifier: GO:1905035
Synonyms: down regulation of antifungal innate immune response; down-regulation of antifungal innate immune response; downregulation of antifungal innate immune response
Parent terms: is a negative regulation of innate immune response; is a regulation of antifungal innate immune response
Regulates: negatively regulates antifungal innate immune response
Aspect: biological process
Evidence codes: IEA electronic annotation

Genes annotated directly (1):
- USP15 (ubiquitin specific peptidase 15): involved in, IEA
